S-(hydroxymethyl)glutathione dehydrogenase (NAD+) activity
Drosophila melanogaster, Gene Ontology annotations

Catalysis of the reaction: S-(hydroxymethyl)glutathione + NAD+ = S-formylglutathione + NADH + H+.

Identifier: GO:0106322
Parent terms: is a S-(hydroxymethyl)glutathione dehydrogenase [NAD(P)+] activity
Aspect: molecular function
Evidence codes: EXP inferred from experiment; IEA electronic annotation

Genes annotated directly (1):
- Fdh (Formaldehyde dehydrogenase): enables, EXP PMID:8197167; IEA
